Organism: Homo sapiens
Source: DisGeNET, all sources
Class: Disease or Syndrome

Score 0.3 or more (4):
CLN6 TPP1 CLN3 ATP13A2

Score 0.1 to 0.3 (7):
CLCN3, CLCN6, CLN5, CTSD, CLN8, PPT1, MFSD8

Score below 0.1, mostly text-mined (5):
- CTSF (cathepsin F)
- PSEN1 (presenilin 1)
- DNAJC5 (DnaJ heat shock protein family (Hsp40) member C5)
- SCARB2 (scavenger receptor class B member 2)
- NUCLEOLIN (nucleolin multifunctional protein)

Disease: Adult Neuronal Ceroid Lipofuscinosis
UMLS: C0022797
